CRF10 binding targets
Arabidopsis thaliana, Plant Cistrome DAP-seq (O'Malley et al. 2016)

Family: AP2EREBP
Product: Integrase-type DNA-binding superfamily protein
GEO sample: GSM1925065
Assay: DAP-seq on PCR-amplified, unmethylated leaf genomic DNA
Peaks: 689
Target rule: peak summit from 1,000 bp upstream to 200 bp downstream of the gene start

Genes with a peak near their start (228):
ABP1, AGL105, ALN, AREB3, ARI15, ASL9, AT1G04930, AT1G04945, AT1G06240, AT1G07520, AT1G08005, AT1G12830, AT1G12938, AT1G13360, AT1G16430, AT1G16445, AT1G20460, AT1G23460, AT1G25550, AT1G27710, AT1G28640, AT1G30920, AT1G32010, AT1G32020, AT1G49590,
AT1G50410, AT1G52780, AT1G53030, AT1G55750, AT1G64235, AT1G64370, AT1G66450, AT1G67350, AT1G67780, AT1G68180, AT1G70790, AT1G71520, AT1G71530, AT1G73320, AT1G74929, AT2G01010, AT2G01020, AT2G01021, AT2G01023, AT2G07362, AT2G08986, AT2G16586, AT2G16594, AT2G16595, AT2G17140,
AT2G17360, AT2G17710, AT2G18465, AT2G19350, AT2G23070, AT2G31005, AT2G31010, AT2G31560, AT2G35470, AT2G35480, AT2G36053, AT2G37880, AT2G45220, AT2G45250, AT2G46910, AT2G46930, AT3G01570, AT3G01572, AT3G03610, AT3G08750, AT3G10440, AT3G12590, AT3G12850, AT3G12860, AT3G12915,
AT3G14710, AT3G16560, AT3G16840, AT3G21215, AT3G21790, AT3G23470, AT3G25030, AT3G25200, AT3G26616, AT3G27860, AT3G28330, AT3G32180, AT3G41979, AT3G44510, AT3G46950, AT3G53580, AT3G59290, AT3G60070, AT3G60075, AT3G60080, AT4G03965, AT4G04925, AT4G10160, AT4G11440, AT4G11750,
AT4G13840, AT4G16155, AT4G18100, AT4G18110, AT4G19520, AT4G20290, AT4G22860, AT4G24175, AT4G26730, AT4G29110, AT4G30570, AT4G34220, AT4G35905, AT4G39986, AT5G01320, AT5G03420, AT5G10150, AT5G10340, AT5G16800, AT5G17340, AT5G18320, AT5G23640, AT5G23650, AT5G24070, AT5G24840,
AT5G37420, AT5G37667, AT5G37670, AT5G37840, AT5G41860, AT5G42610, AT5G45560, AT5G49500, AT5G51650, AT5G52080, AT5G59610, AT5G62730, AT5G64541, AT5G66940, AtLEA4-1, ATOEP16-2, BMY3, BSK1, BSMT1, CBL2, CEN2, CKA3, CP33, CPSF160, CXE5,
CYP704A2, DABB1, DCAF1, DGAT2, DGK2, DUT1, DWA1, ECH2, EDA35, ERF1, ERF1-3, ESK1, EXO84B, FAH2, FBA8, FC1, FRS3, ftsh3, GATA10, GLE1, GLT1, GLU2, GolS3, IDH2, IDN2,
IMPA-2, LBD11, LCR17, LIN2, LSH10, LZF1, MC8, MED22B, MIND, MIR319a, MIR827, MKK5, ML3, MYB12, NAC006, NRAMP2, NUDT16, OPT1, ORP1D, OTP82, PDIL5-1, PFA-DSP4, PFD3, PHT1;5, PPCK2,
PPX1, PR1, PRA1.H, RAP74, RBP45A, RPS2, RPS5A, SMP2, SPHK1, SPL14, SPP, SPX1, STE1, SYP81, SYTA, TCX2, TGG3, Tic20-I, TIL2, TIM23-2, TOC132, TRM25, TXR1, UCNL, UMAMIT38,
VAL3, VSP2, ZW18
